ZNF20 (zinc finger protein 20)
Homo sapiens, ChEA3 tissue library, muscle

Content: genes co-expressed with the factor in samples of this tissue

Co-expressed genes (300):
PLA2G2D, ZNF724, PABIR3, PAEP, CHRNB4, SLC15A1, ZNF681, LRRC37A5P, RP11-804M7.1, PRR23C, H2BC26, RP11-209A2.1, ODAD2, CYP3A4, ZNF726, ZNF729, RP5-961K14.2, AC012454.4, RP11-2I17.1, MIOX, KLK11, FAAP24, RP11-266I3.1, FKBP9P1, FAM74A4,
CGAS, ZNF563, IGHVII-28-2, ZNF90P1, RP1-217P22.2, MDS2, EPHX4, DEPDC4, APOF, RPL29P25, RPS6P20, RP11-208P4.1, AC010287.1, ZP2, SVOP, PCDHA9, RP11-310N16.1, CRTAM, EIF3EP2, AL360294.1, MYH16, MS4A10, PABPC1P11, ZNF90, LCTL,
RP11-382D8.5, ZNF486, ZNF439, ZNF329, LIPC, NLRP8, AC009967.3, CTD-2651B20.5, AARD, RP11-144L1.8, POTEE, CELA2A, NMUR1, CATSPER2P1, DNASE1L3, SLC52A3, MOGAT3, SPACA6, FUT6, GAPDHP62, XRCC6P2, MTCO3P21, LPAL2, TMEM52B, RPL9P32,
RPL4P2, RPL7AP6, GAPDHP15, RPS7P15, CTD-2194F4.2, VSIG1, EEF1A1P42, RP11-488L18.1, BSND, RP4-597J3.1, RPL5P11, DNAJC5B, SSX5, CGA, SNX22, ZNF665, RPL23AP86, RP11-185N2.1, RPSAP15, RP11-557J10.3, RPL7P59, AGXT, RP11-55K22.2, TPI1P2, RP11-616K22.1,
AC003080.4, WDR83, ST13P6, AC068491.3, OTUD6A, RPSAP49, RPL6P12, TTC22, ST13P10, PRDX1P1, HNRNPA1P7, HNRNPA1P67, TSSC2, GTF2IP14, EEF1B2P6, RP11-452J6.2, ACTBP14, RPS2P45, UGT2B4, ZNF616, NPM1P5, FANCD2OS, AICDA, TTLL10, RPS6P22,
LLNLF-187D8.1, GAPDHP38, RP11-369K16.1, RP11-295H24.3, COX6B2, IMMTP1, RP11-175P19.2, RP11-382J24.2, EPHA1, RP11-685B14.1, PSMC1P7, ZNF695, RPSAP69, RPL5P17, RP11-754I20.3, RP11-309P22.1, RPS5P3, GAPDHP67, RPL7P25, RP11-864G5.1, GAPDHP14, RP11-640N20.6, ATP5F1AP1, RPL23AP30, HNRNPA1P34,
ST13P3, EIF4A2P2, HNRNPDLP2, CT55, RPL7AP14, RPL23AP61, TPM3P2, AC007016.3, RP11-293F5.8, H4C15, SERBP1P1, RP11-849H4.2, RPL7P53, RP11-464I4.1, RPL7AP57, RPL23AP11, HSPE1P10, RP11-182I10.1, RPL7P18, FGF22, RPL7AP25, AGBL4, HNRNPA1P60, SMIM22, FTH1P1,
NDUFB10P1, GAPDHP41, SDHDP1, FTH1P3, RP11-54C4.2, RP11-355O1.7, RPSAP32, CYCSP1, NBPF13P, CHCHD2P2, FAUP1, EIF1P3, RP11-453E17.4, TPM3P8, FAM182B, CYCSP55, NPM1P34, HMGB1P20, OTOA, ACTG1P19, GAPDHP28, CH17-184J24.1, RP11-423E7.1, GAPDHP23, HNRNPA1P41,
TPM3P4, ACTG1P3, AC004158.1, ACTG1P16, GAPDHP2, ACTBP12, CCT4P1, CEACAM8, RP11-37J13.1, TMEM106A, CTD-2290C23.1, ACTG1P24, RP1-101G11.2, ATP5F1CP1, GAPDHP32, HES2, C2CD4A, AL365202.1, RP11-539G18.1, AP001258.5, RP13-824C8.2, RP11-305B6.1, POU2F3, RP3-417G15.1, EEF1GP4,
GSDMA, RPL7P13, RP11-270M14.1, CYCSP34, HMGB1P35, AC009022.1, MS4A5, HNRNPA1P15, CTD-2521M24.13, HSP90AA2P, SLFN14, ACTG1P18, RP3-469D22.1, FAM221B, KLK10, DNAAF1, RPL9P25, ZNF630, ANKRD66, COX6CP16, AC007969.5, MYCBPAP, PKD2L1, TMEM191C, HSD17B13,
ZFP37, ZNF492, ZNF567, ZNF578, DDX25, PIP5KL1, AMD1P4, HNRNPA3P11, VDAC1P7, LDHAP5, CYP3A43, RPL13AP23, RASSF6, KARS1P1, SYCE2, RPS7P4, KCNC2, NSUN3, PRAMEF19, CCDC150, NLRP11, HSPA8P5, FNBP1P1, TLR10, KRT28,
RPS4XP17, TPT1P6, GBA3, ESCO2, RPL7P38, RP11-638L3.4, ZNF570, RBM43P1, TMEM67, AXDND1, RP11-795H16.2, APOBEC3D, METTL6, RP11-262D11.2, SOX1, RHBDL2, CNR2, CIBAR1P2, ZNF595, CCDC144CP, SLC6A11, RP11-434D2.9, PMCHL1, HAVCR1, HNRNPCL4
